# adrenal gland

Organism: Homo sapiens
Source: Harmonizome dataset TISSUES Curated Tissue Protein Expression Evidence Scores
Set type: tissue
Association: protein-tissue associations by integrating evidence from manual literature curation
Measurement: association by literature curation

Either of a pair of complex endocrine organs near the anterior medial border of the kidney consisting of a mesodermal cortex that produces glucocorticoid, mineralocorticoid, and androgenic hormones and an ectodermal medulla that produces epinephrine and norepinephrine. (BRENDA Tissue and Enzyme Source Ontology, BTO_0000047)

Genes (237):
AASDHPPT ABHD4 ACOT13 ACTR6 ADM AGRP AHSA1 AK3 AK6 AKAP7 AKT1 AMDHD1 ANKS1B ANXA4 APH1A ARHGAP36 ARHGAP42 ARL6IP5 ARMCX1 AS3MT ASB4 ASMTL ATP6V1A ATXN10 BACE2
BAIAP2L1 BCAP29 BCL2L13 BEX1 C11orf68 CALCA CALCB CAND1 CCDC90B CENPU CHD9 CHGA CHGB CHMP4A CIAPIN1 CLN6 CNNM3 CNOT1 CPB1 CRBN CRCP CREM CXCR4 CYB5R1 CYP11B2
CYP20A1 CYP21A2 DCTPP1 DCXR DDC DLK1 DPH5 EIF2A EIF2B4 EMC3 EMILIN2 ERG28 ERGIC2 EVL FAM13B FAM174A FASTKD2 FBXL5 FDXR FEZ2 FLOT1 GBA2 GBGT1 GCH1 GLT8D1
GNB1 GNG12 GPN3 GPSM3 GTF2H5 GTF3C6 GUK1 HDAC8 HMGCS1 HSD3B2 HSPA14 HSPD1 IL22RA1 IL33 ITFG1 ITM2B JKAMP KCMF1 KCNK17 KHDC4 KIF21A KIF22 KLC4 KRT222 KY
LARP6 LMBRD1 LNPK LRMDA LTBR MAGT1 MAP1LC3B MC2R MFF MIF4GD MKNK2 MKRN1 MOB4 MOCS2 MRPL13 MRPL16 MRPL17 MRPL36 MRPL51 MS4A6A MTARC1 NAT9 NDUFA12 NDUFA13 NDUFA2
NFATC4 NIT2 NMRAL1 NRN1 NSFL1C NTMT1 PAK3 PAN3 PARN PAXIP1 PBX3 PCLAF PCP4 PDE2A PDP1 PFDN2 PHACTR4 PHKG1 PHPT1 PIPOX PITHD1 PLGRKT PNN PNO1 POP5
PPA1 PPM1B PPP2CB PQBP1 PRDX5 PRELID1 PSME3IP1 RAB14 RAB18 RAB31 RASSF4 RBFOX2 RHBDL2 RIPK1 RNASEK RPL23A RPS11 RPS18 RPS3 RPS7 RTCB RUFY3 RXYLT1 SCO1 SDR39U1
SEC14L1 SEH1L SELENOK SELENOS SERINC1 SERP1 SH3BP5 SH3KBP1 SIRT2 SLC10A6 SLC18A1 SLC25A37 SLC25A40 SLC29A1 SLC35A4 SLC50A1 SLC7A6OS SOSTDC1 SPC25 SRD5A1 STAR STMN3 SULT2A1 SYNE1 SYTL4
TAC1 TATDN1 TBL1XR1 TBX3 TDP2 TERF2 TIMM10B TM9SF3 TMBIM4 TMBIM6 TMEM132E TMEM167B TMOD3 TNXB TOMM7 TRERF1 TRMT112 TSPAN12 TTC21B TXNRD2 UBA52 UBE2L3 UBE2T UCHL5 USP38
VAPB VEZT VIP VPS35 WASHC3 XAB2 ZBED8L ZNF302 ZNF470 ZNF501 ZNF774 ZNG1A
